Organism: Homo sapiens
Source: MSigDB 2026.2.Hs, GO biological process

Members (35):
SLC25A1, CAMK2A, LGALS13, SQSTM1, USP18, SC5D, PRKAA1, EGLN3, GSTP1, FOXA2, NFE2L2, NINJ1, PCK2, ACSL4, TMEM164, AIFM2, ADGRG1, PSAT1, PRKCB, LAMP2, HSPA8, KAT2B, FTH1, SLC7A11, DHCR7,
GPX4, HDAC3, PRNP, KCTD10, SMURF2, HMOX1, ACLY, NQO1, SLC39A7, ALDH7A1

Gene set: GOBP_FERROPTOSIS
ferroptosis
Exact source: GO:0097707
